# BMP receptor binding

Organism: Mus musculus
Source: Gene Ontology annotations
Aspect: molecular function
Evidence codes: IBA biological aspect of ancestor; IEA electronic annotation; IPI physical interaction; ISO sequence orthology; ISS sequence or structural similarity

Binding to a BMP receptor.

Genes annotated directly (10):
- Acvr1c (activin A receptor, type IC): enables, ISO
- Bmp2 (bone morphogenetic protein 2): enables, IEA; ISO; ISO PMID:7811286
- Bmp3 (bone morphogenetic protein 3): enables, IEA; ISO PMID:7811286
- Bmp4 (bone morphogenetic protein 4): enables, ISS; IEA; ISO PMID:7811286
- Bmp5 (bone morphogenetic protein 5): enables, IEA; ISO PMID:7811286
- Bmp6 (bone morphogenetic protein 6): enables, IEA; ISO PMID:7811286
- Bmp7 (bone morphogenetic protein 7): enables, IEA; ISO; ISO PMID:7811286
- Elapor2 (endosome-lysosome associated apoptosis and autophagy regulator family member 2): enables, ISS
- Neo1 (neogenin): enables, IPI with UniProtKB:Q6ZVN8 PMID:18326817
- Rspo2 (R-spondin 2): enables, IBA

Genes annotated directly: enables, IEA; ISO (4):
- Cdh5 (cadherin 5)
- Pycard (PYD and CARD domain containing)
- Scube3 (signal peptide, CUB domain, EGF-like 3)
- Src (src proto-oncogene, non-receptor tyrosine kinase)

Identifier: GO:0070700
Synonyms: bone morphogenetic protein receptor binding
Parent terms: is a transmembrane receptor protein serine/threonine kinase binding
